Compound: PD226208
Species: Homo sapiens
Database: Probes & Drugs

Targets (11):
- FFP: biochemical pActivity 4.75
- RORC (RAR related orphan receptor C): biochemical pActivity 5.52
- HPGD (15-hydroxyprostaglandin dehydrogenase): biochemical pActivity 4.4
- SMN1 (survival of motor neuron 1, telomeric): biochemical pActivity 5.05
- ALDH1A1 (aldehyde dehydrogenase 1 family member A1): biochemical pActivity 4.5
- GAA (alpha glucosidase): biochemical pActivity 4.5
- KMT2A (lysine methyltransferase 2A): biochemical pActivity 5.3
- MAPT (microtubule associated protein tau): biochemical pActivity 5.65
- NPC1 (NPC intracellular cholesterol transporter 1): biochemical pActivity 5.5
- RAB9A (RAB9A, member RAS oncogene family): biochemical pActivity 5.45
- MEN1 (menin 1): biochemical pActivity 5.3
